Phenotype: Post-vaccination polio
Species: Homo sapiens
Database: Human Phenotype Ontology gene annotations
Description: Infection with live attenuated polio vaccine following vaccination. This is an extremely rare event that may indicate immunocompromise.
Identifier: HP:0020090
Parent terms: is a Infection following live vaccination

Genes with this phenotype in their diseases (1):
- TCF3 (transcription factor 3): agammaglobulinemia 8, autosomal dominant (OMIM:616941)
